Organism: Caenorhabditis elegans
Source: Alliance of Genome Resources disease annotations
Evidence codes: IEA electronic annotation

Associated genes (2):
- daf-18 (Phosphatidylinositol 3,4,5-trisphosphate 3-phosphatase and dual-specificity protein phosphatase daf-18): implicated via orthology, IEA based on PTEN (Hsa)
- F11E6.8 (Protein kinase domain-containing protein;Serine-threonine/tyrosine-protein kinase catalytic domain-containing protein): marker via orthology, IEA based on MET (Hsa)

Further genes annotated to more specific terms (81):
C54G4.4 cav-1 cav-2 ceh-17 ceh-33 ceh-34 chaf-1 cki-2 coq-6 cyp-23A1 cyp-33A1 cyp-33B1 cyp-33C1 cyp-33C11 cyp-33C12 cyp-33C2 cyp-33C3 cyp-33C4 cyp-33C5 cyp-33C6 cyp-33C7 cyp-33C8 cyp-33C9 cyp-33D1 cyp-33D3
cyp-33E1 cyp-33E2 cyp-34A1 cyp-34A10 cyp-34A2 cyp-34A5 cyp-34A6 cyp-34A7 cyp-34A8 cyp-34A9 cyp-35A1 cyp-35A2 cyp-35A3 cyp-35A4 cyp-35A5 cyp-35B1 cyp-35B2 cyp-35B3 cyp-35C1 cyp-35D1 cyp-36A1 dach-1 daf-2 dbl-1 del-1
del-4 egl-15 F59F5.3 gap-1 gldi-7 hif-1 jmjd-2 let-526 lgl-1 lin-28 mdl-1 mec-10 mec-4 met-1 mtp-18 ndk-1 nfm-1 scd-2 snfc-5 snr-6 srp-2 srp-8 T24D5.4 unc-104 unc-8
ver-1 ver-3 ver-4 wts-1 xpd-1 Y53F4B.9

Disease: peripheral nervous system neoplasm
A nervous system cancer that is located in the peripheral nervous system.
Identifier: DOID:1192
Synonyms: neoplasm of peripheral nerve; peripheral nerve neoplasm; peripheral nerve neoplasms; Peripheral Nerve Neoplasms, Benign; Peripheral Nerve Neoplasms, Malignant; Peripheral Nerve Neoplastic Infiltration
Parent terms: is a nervous system cancer; is a peripheral nervous system disease; is a Nervous System Neoplasms
Child terms with annotated genes: autonomic nervous system neoplasm (21); cranial nerve malignant neoplasm (1); peripheral nerve sheath neoplasm (10); Nerve Sheath Neoplasms (61)
